# dilated cardiomyopathy 3C

Organism: Homo sapiens
Source: Rat Genome Database disease ontology annotations
Evidence codes: IAGP association of genotype and phenotype

A dilated cardiomyopathy that is characterized by severe arrhythmogenic dilated cardiomyopathy (DCM) with onset as young as the teen years but usually in the third to fifth decades of life and that has material basis in mutation in the gene encoding emerin (EMD) on chromosome Xq28.

Genes annotated directly (1):
- EMD (emerin): IAGP from ClinVar; IAGP from OMIM; IAGP from ClinVar PMID:28492532

Identifier: DOID:0051073
Synonyms: CMD3C
Parent terms: is a X-linked monogenic disease; is a dilated cardiomyopathy
